Disease: Pyruvate Dehydrogenase E2 Deficiency
Species: Homo sapiens
Database: Rat Genome Database disease ontology annotations
Description: Pyruvate dehydrogenase E2 deficiency is caused by homozygous mutation in the DLAT gene on chromosome 11q23. (OMIM)
Identifier: DOID:9008243
Synonyms: Dihydrolipoyl transacetylase; Lactic Acidemia due to Defect of E2 Lipoyl Transacetylase of the Pyruvate Dehydrogenase Complex; PDHDD
Parent terms: is a pyruvate decarboxylase deficiency; is a lactic acidosis
Evidence codes: EXP inferred from experiment; IAGP association of genotype and phenotype

Genes annotated directly (1):
- DLAT (dihydrolipoamide S-acetyltransferase): EXP from CTD; IAGP from ClinVar; IAGP from OMIM; 5 more
